# GUU codon-amino acid adaptor activity

Organism: Nakaseomyces glabratus CBS 138
Source: Gene Ontology annotations
Aspect: molecular function
Evidence codes: ISM sequence model

A triplet codon-amino acid adaptor activity that recognizes a GUU codon.

Genes annotated directly (10):
- tV(AAC)1 (tRNA-Val): enables, ISM PMID:9023104
- tV(AAC)10 (tRNA-Val): enables, ISM PMID:9023104
- tV(AAC)2 (tRNA-Val): enables, ISM PMID:9023104
- tV(AAC)3 (tRNA-Val): enables, ISM PMID:9023104
- tV(AAC)4 (tRNA-Val): enables, ISM PMID:9023104
- tV(AAC)5 (tRNA-Val): enables, ISM PMID:9023104
- tV(AAC)6 (tRNA-Val): enables, ISM PMID:9023104
- tV(AAC)7 (tRNA-Val): enables, ISM PMID:9023104
- tV(AAC)8 (tRNA-Val): enables, ISM PMID:9023104
- tV(AAC)9 (tRNA-Val): enables, ISM PMID:9023104

Identifier: GO:0033449
Synonyms: GTT codon-amino acid adaptor activity
Parent terms: is a triplet codon-amino acid adaptor activity
